Organism: Drosophila melanogaster
Source: Gene Ontology annotations
Aspect: molecular function
Evidence codes: IEA electronic annotation

Genes annotated directly (1):
- CG13409 (uncharacterized protein): enables, IEA

GO term: toxic substance binding
Binding to a toxic substance, a poisonous substance that causes damage to biological systems.
Identifier: GO:0015643
Parent terms: is a binding
